# cellular response to methionine

Organism: Macaca mulatta
Source: Gene Ontology annotations
Aspect: biological process
Evidence codes: IBA biological aspect of ancestor; IEA electronic annotation

Any process that results in a change in state or activity of a cell (in terms of movement, secretion, enzyme production, gene expression, etc.) as a result of a methionine stimulus.

Genes annotated directly (4):
- MAT2A (methionine adenosyltransferase 2A): involved in, IEA
- MTOR (mechanistic target of rapamycin kinase): involved in, IEA
- PRMT1 (protein arginine methyltransferase 1): involved in, IEA
- SAMTOR (S-adenosylmethionine sensor upstream of mTORC1): involved in, IBA; IEA

Identifier: GO:0061431
Parent terms: is a cellular response to nutrient; is a cellular response to amino acid stimulus; is a cellular response to nitrogen compound; is a cellular response to oxygen-containing compound; is a response to methionine
